Ramon Syndrome
Homo sapiens, Enrichr library Rare Diseases GeneRIF Gene Lists

Set type: genes associated with a disease
Resource: https://www.ncbi.nlm.nih.gov/gene/about-generif

Genes (59):
SMARCB1, PPARD, EDN3, CHI3L1, JAK3, TREML1, SLC26A4, FGF21, HSD11B1, ICAM1, COL2A1, IL1RN, MIR21, IFNAR2, PPARG, SOX10, APOE, PON1, HLA-DPB1, HLA-DQB1, RETN, IGF1R, TLR2, COMT, MIR155,
NF1, CFH, TNF, GJB2, ACE, IRS1, H6PD, HLA-DRB1, PRPS1, IGF2, SERPINE1, MIR103A1, MLH1, OTOF, MIR27B, HAMP, PTEN, HP, ADIPOQ, PPARA, IL1B, IGF1, PTPN6, KCNQ1, CPB2,
CAPN10, IGF2R, INS, TNFRSF11B, CD5, PPARGC1A, APLN, SHBG, KITLG
